Organism: Homo sapiens
Source: Enrichr library DisGeNET
Set type: genes associated with a disease
Resource: https://www.disgenet.org

Genes (16):
ABCC2 AR BRD4 CRH HR KRT15 MBTPS2 MTHFR PARP1 PPARG SRD5A2 SUPV3L1 TNFRSF10A VDR ZDHHC13 ZFP36

Gene set: Pseudopelade
